Transcription factor: RAX (retina and anterior neural fold homeobox)
Species: Homo sapiens
Database: DoRothEA, low-confidence levels D and E
Confidence scale: A (highest, curated) to E (lowest, predicted from motifs or co-expression)

Confidence E, positive mode of regulation (406):
TXK, ANGPTL3, PDE4C, GRM7, KCNJ13, OGDH, GDA, GPAM, GRWD1, SLFN12L, CRY2, SPATA7, USP40, VEZT, FNDC7, CLSTN3, MROH6, CPQ, CLASP1, PAM, UBR2, OR7A17, HSPA9, PSAT1, HMGN1,
FIGNL2, AIFM2, SLC7A13, PXT1, CLEC11A, EXOC4, SEC16B, SI, KCTD6, COL10A1, PIK3CB, PROKR2, PKM, HEPH, ZNF528, ZBTB3, BMP2K, ZSCAN26, CTXN3, MLLT6, FKBP2, MIB2, KIF5C, OR8S1, INHBA,
EHMT2, MS4A6E, NPAS4, BANK1, KCNT2, SH3TC2, APPL1, NAPG, PCDH18, COX7B, FBXO25, MS4A14, HHLA1, NCK2, SPATS2L, CDHR1, BRINP2, NRIP2, BLID, SNAP91, FBXW7, TEKT3, RIN2, SH3GLB2, AP1S2,
GPR87, REX1BD, LGALS9B, STAMBP, MAP7, OR2B6, MYO3B, FAM135A, MACROD2, OR2H1, SEC23IP, CDH18, PCDHGC4, CEP192, TCF4, SGCZ, CNGB3, LIX1, USP9Y, MGAM, THSD7B, MEOX1, DDX3Y, BTBD3, IGSF1,
OR2W1, RAB30, POFUT3, COA1, DNAH6, TMPRSS11B, DCTN5, KLRB1, PCDH11X, WDR27, WIPF2, OSTF1, SMARCC1, DUOXA1, KLHL20, PMPCB, NLRP13, ZNF382, KHSRP, MYOM3, TMEM45B, NRDC, MTAP, RDH13, KIF5B,
TMEM126A, C1orf216, ACSL5, ZFHX3, TIGD2, C9orf50, PCDH10, NMRK1, SHROOM3, ZNG1A, NKAIN4, LRRC23, MON2, KRT80, MYOCD, ALG3, FRMPD3, ZNF559, NYAP1, CFAP47, CHRM5, MUC16, CEP290, MED19, TSPAN18,
LRRC17, EPM2A, SGK2, ARMCX1, RP1, ZMPSTE24, PTDSS1, PLEKHA5, PPP6R2, HECTD4, FAT4, PFDN4, JHY, PPP2R5E, KIAA0408, SEL1L, TRAPPC6B, DNAJC2, SLF2, TAS2R14, GPBP1, ZNF302, GASK1A, MLXIP, SRGAP3,
FER, TM9SF1, DNTT, SMR3B, SALL4, DDR1, TOP6BL, UGT2A3, HYAL3, SSUH2, PARP11, MID2, BTNL3, CHD3, TRPV3, CEP15, RGMB, TBC1D9B, MGA, EGLN1, SLC35A1, NTM, CATSPERE, ABHD16B, OPRM1,
GLS, SERPINI2, RCAN1, ZBTB14, ASB3, ADARB2, FLACC1, ITFG2, SHROOM4, TOMM70, WDFY4, DEXI, BLOC1S5, CENPI, SLCO1B3, TBC1D10A, SHOC2, CEP350, MUC20, ZNF705EP, SLC2A13, WFDC10B, ANXA10, RAB3GAP1, CFAP61,
NUCB2, SYNE1, CENPC, MTDH, MED12L, SSR1, IMPG2, BDNF, ZNF142, UMAD1, DOCK10, RPL21, TIPRL, PPP4R1, GPR75, SCN1A, FOXRED2, ADAM17, HORMAD2, PREX2, GPR137, U2AF1, NID2, HIVEP3, PRKAR1A,
TEX101, ARRDC4, EIF3H, LGALS9C, MCM3AP, TRIM64B, TDRD3, ZNF705A, PC, GSTK1, COX18, BRF2, DPP10, MFF, PIK3C2A, TRIM51, PLAGL1, FAM174C, RPL17, SMR3A, ZNF853, RAET1E, AACS, PTPN12, PDGFC,
C11orf58, KIF20B, DTD1, ALDH1B1, ZFP1, CFAP65, KANK1, ANKS1B, DYTN, QTRT2, ELMO1, GRAMD2B, CNOT1, ANKS4B, CYB5A, HPCAL1, TLL2, LANCL2, FOXP1, TLCD4, DRD2, AKAP9, PRSS3, MIDEAS, SCIMP,
SMG6, TRPM3, NCCRP1, HEG1, DDHD1, PRR27, VTCN1, TMEM69, ZNF705G, PPEF1, PRMT8, NCAPD2, GIP, ZG16, PDE4D, SERAC1, ACSF3, ATP9B, CYFIP2, THSD7A, RGMA, MUC15, CYBC1, DDX42, TRIM64,
NCALD, PICALM, PRPF6, ZNF354A, SAMD10, RPL17-C18orf32, DEFB132, TMCO5A, NRBP1, STARD13, HYAL1, CACNB2, ENTPD2, PDE12, HNRNPR, FYN, ZNHIT3, OR51A4, CNGB1, SIAH3, MITF, SETD4, ERGIC3, CSNK1G3, HDAC9,
THTPA, POU2F1, RNF149, ATP10B, SLC25A25, CHD2, SLC17A1, FAM177B, TRIM31, IVD, CHRNA2, ZNF177, NAIF1, CYP4X1, SRP54, UNC13B, SLC46A3, TCAF2, MRPL51, C18orf54, GNG8, RAB4B, PHTF1, LRRC2, GALNT7,
SLC4A5, SPHK1, ERMAP, SCN3B, OSCP1, TOX2, SP1, DOCK2, PIAS4, SEL1L3, PALB2, PKHD1, SEL1L2, NOAZFP, SLC35F4, UCP2, MTHFD2L, TMEM263, HAT1, TTLL12, SHANK2, NTNG1, DMD, MDGA1, CRLS1,
MLKL, RLN2, MGST1, ZFP64, ANAPC15, TLE4
